Organism: Xenopus tropicalis
Source: Gene Ontology annotations
Aspect: biological process
Evidence codes: ISS sequence or structural similarity

Genes annotated directly (1):
- bmpr1b (bone morphogenetic protein receptor type 1B): acts upstream of or within, ISS

Further genes annotated to more specific terms (3):
- sox9 (SRY-box 9)
- ctdspl2 (CTD small phosphatase like 2)
- tsku (tsukushi, small leucine rich proteoglycan)

GO term: endochondral bone morphogenesis
The process in which bones are generated and organized as a result of the conversion of initial cartilaginous anlage into bone.
Identifier: GO:0060350
Parent terms: is a bone morphogenesis
Child terms with annotated genes: cartilage development involved in endochondral bone morphogenesis (3)
